RPMI-7951
Homo sapiens, Harmonizome dataset Sanger Dependency Map Cancer Cell Line Proteomics

Human skin malignant melanoma cells that can be ordered from ATCC. This is a hyperdiploid human cell line with the modal chromosome number of 49, occurring in 24% of cells. Polyploid cells occurred at 22%, which is high. Cells are adherent, and were first harvested in 1971 from a metastatic site in a lymph node. (Experimental Factor Ontology, EFO_0005712)

Link: https://cellmodelpassports.sanger.ac.uk/passports/SIDM01087
Set type: cell line
Association: gene-cell line associations by differential expression of genes across cell lines
Measurement: protein expression by mass spectrometry

Higher abundance (98):
- AASTH16
- ABLIM1 (actin binding LIM protein 1)
- ALG11 (ALG11 alpha-1,2-mannosyltransferase)
- AP2M1 (adaptor related protein complex 2 subunit mu 1)
- AP2S1 (adaptor related protein complex 2 subunit sigma 1)
- APMAP (adipocyte plasma membrane associated protein)
- APOM (apolipoprotein M)
- ARL8B (ARF like GTPase 8B)
- CDCP1 (CUB domain containing protein 1)
- CHD2 (chromodomain helicase DNA binding protein 2)
- CHPF (chondroitin polymerizing factor)
- CLCN7 (Cl-/H+ antiporter 7)
- CPOX (coproporphyrinogen oxidase)
- CWF19L2 (CWF19 like cell cycle control factor 2)
- CXADR (CXADR cell adhesion molecule)
- DDOST (dolichyl-diphosphooligosaccharide--protein glycosyltransferase non-catalytic subunit)
- DDX18 (DEAD-box helicase 18)
- DENND5B (DENN domain containing 5B)
- DLGAP5 (DLG associated protein 5)
- DPM1 (dolichyl-phosphate mannosyltransferase subunit 1, catalytic)
- DST (dystonin)
- ECE1 (endothelin converting enzyme 1)
- EHD4 (EH domain containing 4)
- EXOC6B (exocyst complex component 6B)
- FN1 (fibronectin 1)
- GCC2 (GRIP and coiled-coil domain containing 2)
- GDAP2 (ganglioside induced differentiation associated protein 2)
- GTF3C2 (general transcription factor IIIC subunit 2)
- ICAM1 (intercellular adhesion molecule 1)
- ICMT (isoprenylcysteine carboxyl methyltransferase)
- ILK (integrin linked kinase)
- IMP4 (IMP U3 small nucleolar ribonucleoprotein 4)
- IQGAP2 (IQ motif containing GTPase activating protein 2)
- IRS2 (insulin receptor substrate 2)
- KIAA2013 (KIAA2013)
- KIF20B (kinesin family member 20B)
- KIF5C (kinesin family member 5C)
- KMT2D (lysine methyltransferase 2D)
- KRT1 (keratin 1)
- KRT10 (keratin 10)
- KRT2 (keratin 2)
- KRT73 (keratin 73)
- KRT77 (keratin 77)
- KRT84 (keratin 84)
- KRT9 (keratin 9)
- MAGT1 (magnesium transporter 1)
- MESTP1 (mesoderm specific transcript pseudogene 1)
- MGST3 (microsomal glutathione S-transferase 3)
- MMP14 (matrix metallopeptidase 14)
- MMP2 (matrix metallopeptidase 2)
- MTMR11 (myotubularin related protein 11)
- MYH14 (myosin heavy chain 14)
- MYO1B (myosin IB)
- NBAS (NBAS subunit of NRZ tethering complex)
- NRP1 (neuropilin 1)
- OCRL (OCRL inositol polyphosphate-5-phosphatase)
- OSTC (oligosaccharyltransferase complex non-catalytic subunit)
- P4HA1 (prolyl 4-hydroxylase subunit alpha 1)
- P4HA2 (prolyl 4-hydroxylase subunit alpha 2)
- PCF11 (PCF11 cleavage and polyadenylation factor subunit)
- PER1 (period circadian regulator 1)
- PET100 (PET100 cytochrome c oxidase chaperone)
- PIGK (phosphatidylinositol glycan anchor biosynthesis class K)
- PIGT (phosphatidylinositol glycan anchor biosynthesis class T)
- PIP4K2C (phosphatidylinositol-5-phosphate 4-kinase type 2 gamma)
- PLCG1 (phospholipase C gamma 1)
- PLOD1 (procollagen-lysine,2-oxoglutarate 5-dioxygenase 1)
- POFUT1 (protein O-fucosyltransferase 1)
- PRAF2 (PRA1 domain family member 2)
- PRNP (prion protein (Kanno blood group))
- PSME4 (proteasome activator subunit 4)
- RAB13 (RAB13, member RAS oncogene family)
- RAB39A (RAB39A, member RAS oncogene family)
- RAB7B (RAB7B, member RAS oncogene family)
- RBBP6 (RB binding protein 6, ubiquitin ligase)
- RP2 (RP2 activator of ARL3 GTPase)
- RPGRIP1L (RPGRIP1 like)
- RPN1 (ribophorin I)
- RPN2 (ribophorin II)
- RRAS (RAS related)
- SACK1F (scaffolding CK1 anchoring protein F)
- SEC61B (SEC61 translocon subunit beta)
- SIM2 (SIM bHLH transcription factor 2)
- SLC30A7 (solute carrier family 30 member 7)
- SMPD4 (sphingomyelin phosphodiesterase 4)
- SRPK1 (SRSF protein kinase 1)
- STRN4 (striatin 4)
- STT3A (STT3 oligosaccharyltransferase complex catalytic subunit A)
- STT3B (STT3 oligosaccharyltransferase complex catalytic subunit B)
- SUN2 (Sad1 and UNC84 domain containing 2)
- TFRC (transferrin receptor)
- THBS1 (thrombospondin 1)
- TIMM17B (translocase of inner mitochondrial membrane 17B)
- TMEM214 (transmembrane protein 214)
- TMEM70 (transmembrane protein 70)
- TOMM22 (translocase of outer mitochondrial membrane 22)
- UGGT1 (UDP-glucose glycoprotein glucosyltransferase 1)
- YRDC (yrdC N6-threonylcarbamoyltransferase domain containing)

Lower abundance (99):
NUP210, GABARAPL2, ACADS, SUPT4H1, ATP11C, TAF10, VPS72, NDUFAF5, MCEE, ATPAF1, MVD, RPL38, TMEM41B, MEPCE, PPP1R12BP1, ABR, PRRC2C, B3GALT6, THOC1, PPP2R5C, FLI1, DTX3L, RNF25, BAIAP2L1, CC2D1A,
PSMG3, DDX19A, ZC3H6, IL17RA, CUL4A, PIP4K2B, GATAD2B, SYNC, SCOC, ERCC4, SLX9, EIF4E2, SH3GLB2, CEP97, TBCC, GLUD2, YTHDF1, TRIM56, SLC1A4, TRIP4, RBBP4, TRMT61A, ABI2, BRINP1, RNF167,
POSTN, PPTC7, RAB3GAP1, DPP3, MMS19, RBM33, ZDHHC20, ZC3HC1, GAN, DYNLT1, ISCA1, SAAL1, LIG1, CACNA2D1, VCAN, ATXN2L, C17orf75, GPHN, ARHGEF40, ECT2, CDKN2A, MRPL57, TAF15, ENOPH1, RPP25L,
USP8, STK39, SUPT7L, C19orf12, TAF6, GLYR1, RAD23A, SCAMP1, CENPV, LOC105369582, OAS2, FDPS, CHMP3, PUM1, MPO, BRD7, LARP1, GOLPH3, HMGN1, PRRC2A, WDR37, NCOR1, KIAA1217, LYPLAL1
